Organism: Homo sapiens
Source: Enrichr library Rare Diseases AutoRIF ARCHS4 Predictions
Set type: genes associated with a disease
Resource: https://amp.pharm.mssm.edu/geneshot/

Genes (200):
GYS2, ORM2, SLCO1B1, SLC39A14, MST1, AADAC, RP4-608O15.3, CYP2D6, F2, VTN, C2orf72, CYP2C18, HMGCS2, SLC27A2, CES1, APOF, CYP2C9, ACOT12, C4A, SLC28A1, C4B, C8A, GJB1, ABCC6, AGXT,
CP, HPX, ADH6, INHBC, APOH, ENTPD5, SERPINF2, FGG, C3P1, SLC10A1, UROC1, SELENOP, CFI, CFB, ASGR2, MAT1A, CYP4F2, HP, SERPINA3, F11, ITIH4, ACSM2B, ACOX2, APOM, HGFAC,
AOX1, HPN, HYAL1, GNMT, CFHR5, FMO3, GLYAT, HNF4A, SLC38A3, CRYAA, AGT, ITIH1, SERPINA5, SLC13A5, AHSG, ABCG8, C5, SERPINA4, ADH1A, TAT, HRG, A1CF, CFHR2, UGT2B7, SERPINA11,
UGT2B10, CYP8B1, AKR1C4, SERPIND1, PRODH2, CFHR3, APOB, KNG1, FMO5, TDO2, ABCB4, SDS, NR1I2, ARG1, MLXIPL, BAAT, GLYCTK, HGD, ANGPTL3, APOC4-APOC2, CYP2A6, HPR, ABCC2, FGA, F12,
ALDH4A1, GLUD1, F9, ACSM2A, HAO1, CPN1, C9, AGXT2, HPD, MBL2, ACSM5, A1BG, AFM, PAH, APCS, APOC3, ASGR1, C3, SLC22A1, EPHX1, AMDHD1, PLA2G12B, G6PC1, PCK2, ANG,
PLG, PON1, FTCD, SLC2A2, HSD17B6, GCKR, F7, FGL1, SERPINA1, F13B, ITIH2, RBP4, HAO2, CFHR1, SERPINA7, GBP7, APOC2, RGN, PIPOX, ABCG5, SMLR1, C6, ORM1, UGT1A3, ADH4,
SLC25A47, PCSK6, TF, MST1P2, IGFBP1, SHMT1, ITIH3, AMBP, APOA5, APOA2, SLC22A7, MTND4P20, C8B, CYP2E1, CPB2, CYP4A11, FGB, CYP2C8, SEC16B, BHMT2, C2, MASP2, APOC1, SERPINC1, POR,
UGT1A4, CYP4A22, C4B_2, SAA4, TFR2, CFHR4, C4BPA, UGT2B4, PROC, EHHADH, OTC, RP5-966M1.6, SARDH, TMPRSS6, PLGLB2, TM4SF5, F5, PGLYRP2, NR1H4, ABCB11, ADH1C, SEMA4G, ALB, A2M, DPYS

Gene set: Ancylostomiasis
